NEUROG3 (neurogenin 3)
Homo sapiens, ChEA3 tissue library, adipose

Content: genes co-expressed with the factor in samples of this tissue

Co-expressed genes (300):
FABP7, PLCH1, KCNK12, GPR37, APOC1, UCP1, FDPS, SLCO4C1, CDHR1, PNPLA3, SPATA45, DHCR7, PRR18, FABP3, LINC03040, LPCAT3, PPIF, MEF2B, AP000344.4, LSS, FADS2, OCA2, MID1IP1, ACHE, QPRT,
PLEKHH1, APOE, MVD, ME1, MAPK8IP2, S100A5, SC5D, GABRR2, PGRMC1, DHCR24, PRUNE2, ALDH1L1, SCAMP5, NXPH4, ADGRB2, EXTL3, TMPRSS5, MOGAT2, GPR62, IDI1, HMGCR, ACSS2, PEBP4, PCDHGB1, FANCE,
IDH2, PCDHA2, MSMO1, LHX8, GEMIN8P4, ZSCAN1, SLC38A12, BCKDHB, SREBF1, PRRT4, INSIG1, IVD, ABCB8, ECHDC1, C4B, LPIN1, TP53INP2, ABCG1, FADS1, RP11-434D2.9, APMAP, ERG28, USP51, HMGCS1, DLAT,
SLC1A5, SLC2A12, KCNK3, MAB21L2, LRIT2, SQLE, PCDHB2, NLRP2, DLX1, COL27A1, PPARGC1A, ZFTA, RBM46, LBHD1, PIGQP1, PDK1, EBP, ACAT2, RGS9BP, RIMS4, FDFT1, DBI, CNTN5, ATG9B, PLA2G3,
NFS1, PCDHGB6, TM7SF2, STARD4, SLC2A5, GRM8, LETM1, DAZL, PANK1, FRMD7, NSDHL, CASQ2, AMBN, LRRC31, SLC4A2, FAM171A2, CLPTM1, PI15, CHI3L2, CYP21A1P, CCND3, CMBL, PCSK9, ACSL3, APOC1P1,
COL4A5, AMH, SLC33A2, GDE1, PDHB, SULT1E1, PCDHA12, AQP3, MSX2, RDH11, PSKH1, DLX2, SV2A, PLA2G12A, G6PD, HSD17B12, KLRG2, SYNDIG1, IGFBPL1, HACL2, APEX2, MOGAT1, EMC10, HADHB, CTD-2554C21.1,
MVK, TRPM8, CXorf58, POU3F1, NRCAM, ECEL1P2, PPIHP1, CDK5, SAT1, RP1-34B20.4, SLC25A42, ANKRD9, GPT2, ACAD10, CACNA2D4, TMEM53, SCO1, PAQR9, POMT2, C4A, ACLY, MMUT, PCYT2, VILL, NANOGP3,
SNRPN, NDST4, GDF11, GSDMC, RP11-96J19.4, CLCN4, UBTD1, SIX1, SPRR2F, PLTP, CPT2, ELOVL6, OGDHL, RABIF, ZSWIM2, ARMC12, DDIT4L, PIK3R2, FLRT3, WLS, ACADM, PAK5, RTN4RL1, LCNL1, ACO2,
AC020915.2, SLC22A12, SHISA4, SLC4A11, NAT2, EDNRA, TMIGD2, PEBP1, PRSS35, CASTOR1, PGD, DVL2, NDUFS2, RBM24, IGSF9B, CYP51A1, SNTB1, WFIKKN2, PDHX, TLCD1, ITIH1, SH3PXD2A, AWAT2, SREBF2, DNAH10OS,
MAGED2, THRSP, TTC29, OSBPL11, NOTO, ACACA, MRPL44, GFM2, FASN, RAB9B, SIRT4, ABCA4, TRIM67, BBOX1, ATP6AP1, COL21A1, ZBTB42, RPS15AP36, AACS, HSD17B7, ALDH1B1, AMN, SHBG, SCD, BDH1,
RAVER2, DAG1, TIMM10B, CD96, SERINC2, CASKIN1, HES6, MKNK2, FGFRL1, FCRLB, ZNF610, AP3B2, AC009133.22, HFE, PDHA1, CKMT2, ALDOA, PARS2, PANK3, UQCC1, H3C6, PTPN1, TGFB2, CYCS, HMGA1P3,
ACSF2, SLC44A5, FRZB, DARS2, FAR2, MAGED4, CFAP119, MAB21L1, COL11A1, BHLHA9, PHTF1, ERLIN2, U91328.2, SLC66A1, TALDO1, LDAH, C19orf81, FRMD8, ANKRD13B, GLIS1, PCDHA1, DOLPP1, SALL1, PHF23, HACD3
